Gene list: vesicle fusion (GO:0006906)
Species: Caenorhabditis elegans
Database: WormEnrichr library GO Biological Process GeneRIF
Set type: genes linked to the term through PubMed papers that mention both

Genes (30):
cpx-1, dab-1, dpy-23, eff-1, exc-7, fer-1, glr-1, hipr-1, ida-1, itsn-1, rab-11.1, rab-5, rabx-5, ral-1, sep-1, spe-9, swip-10, syd-1, syd-2, syx-3, tom-1, unc-10, unc-13, unc-18, unc-31,
unc-64, unc-75, vps-33.1, vps-33.2, wsp-1
